# BL4144 (USP35)

Organism: Homo sapiens
Source: Harmonizome dataset NURSA Protein Complexes
Set type: protein complex
Association: protein-protein complex associations by identification of protein in complex recovered using IP-MS
Measurement: protein complex by immuno-precipitation followed by mass spectrometry

Genes (56):
- ACTG2 (actin gamma 2, smooth muscle)
- ANKRD18B (ankyrin repeat domain 18B)
- C4B (complement C4B (Chido/Rodgers blood group))
- CLCF1 (cardiotrophin like cytokine factor 1)
- DDX17 (DEAD-box helicase 17)
- DNAH5 (dynein axonemal heavy chain 5)
- EIF4A2 (eukaryotic translation initiation factor 4A2)
- FLNA (filamin A)
- H2AC7 (H2A clustered histone 7)
- HMBOX1 (homeobox containing 1)
- HNRNPU (heterogeneous nuclear ribonucleoprotein U)
- HSP90AA1 (heat shock protein 90 alpha family class A member 1)
- HSP90AB1 (heat shock protein 90 alpha family class B member 1)
- HSPA2 (heat shock protein family A (Hsp70) member 2)
- HSPA5 (heat shock protein family A (Hsp70) member 5)
- HSPA6 (heat shock protein family A (Hsp70) member 6)
- HSPA8 (heat shock protein family A (Hsp70) member 8)
- HSPB1 (heat shock protein family B (small) member 1)
- IGFBP3 (insulin like growth factor binding protein 3)
- KIF13A (kinesin family member 13A)
- KIF2A (kinesin family member 2A)
- LDHA (lactate dehydrogenase A)
- LMNA (lamin A/C)
- MAD1L1 (mitotic arrest deficient 1 like 1)
- MKI67 (marker of proliferation Ki-67)
- MYH9 (myosin heavy chain 9)
- NPM1 (nucleophosmin 1)
- NUCLEOLIN (nucleolin multifunctional protein)
- NUDT5 (nudix hydrolase 5)
- NUMA1 (nuclear mitotic apparatus protein 1)
- PBRM1 (polybromo 1)
- PCBP1 (poly(rC) binding protein 1)
- PCMTD1 (protein-L-isoaspartate (D-aspartate) O-methyltransferase domain containing 1)
- POLR1A (RNA polymerase I subunit A)
- POLR1B (RNA polymerase I subunit B)
- RBBP7 (RB binding protein 7, chromatin remodeling factor)
- RPLP0 (ribosomal protein lateral stalk subunit P0)
- RPS4X (ribosomal protein S4 X-linked)
- RUVBL2 (RuvB like AAA ATPase 2)
- SLC46A3 (solute carrier family 46 member 3)
- SMARCE1 (SWI/SNF related BAF chromatin remodeling complex subunit E1)
- TMPRSS11D (transmembrane serine protease 11D)
- TOP1 (DNA topoisomerase I)
- TOP2A (DNA topoisomerase II alpha)
- TOP2B (DNA topoisomerase II beta)
- TUBA1C (tubulin alpha 1c)
- TUBA3E (tubulin alpha 3e)
- TUBB (tubulin beta class I)
- TUBB2A (tubulin beta 2A class IIa)
- TUBB4B (tubulin beta 4B class IVb)
- TUBB6 (tubulin beta 6 class V)
- TUBB7P (tubulin beta 7 pseudogene)
- UBQLN4 (ubiquilin 4)
- USP35 (ubiquitin specific peptidase 35)
- WRAP53 (WD repeat containing antisense to TP53)
- ZBTB43 (zinc finger and BTB domain containing 43)
